positive regulation of isotype switching
Gallus gallus, Gene Ontology annotations

Any process that activates or increases the frequency, rate or extent of isotype switching.

Identifier: GO:0045830
Synonyms: positive regulation of class switch recombination; positive regulation of class switching; positive regulation of isotype switch recombination; up regulation of isotype switching; up-regulation of isotype switching; upregulation of isotype switching
Parent terms: is a positive regulation of immunoglobulin production; is a positive regulation of immunoglobulin mediated immune response; is a regulation of isotype switching; is a positive regulation of DNA recombination; is a positive regulation of B cell activation; is a positive regulation of developmental process
Regulates: positively regulates isotype switching
Child terms with annotated genes: positive regulation of isotype switching to IgE isotypes (1); positive regulation of isotype switching to IgA isotypes (2); positive regulation of isotype switching to IgG isotypes (3)
Aspect: biological process
Evidence codes: IEA electronic annotation; ISS sequence or structural similarity

Genes annotated directly (3):
- HMCES (5-hydroxymethylcytosine binding, ES cell specific): involved in, ISS; IEA
- TFRC (transferrin receptor): involved in, IEA; ISS
- RIF1 (replication timing regulatory factor 1): involved in, IEA; ISS

Genes annotated directly: involved in, IEA (4):
- PAXIP1 (PAX interacting protein 1)
- SHLD2 (shieldin complex subunit 2)
- SHLD3 (shieldin complex subunit 3)
- TP53BP1 (tumor protein p53 binding protein 1)

Further genes annotated to more specific terms (3):
CLCF1 MSH2 PMS2
